# PMC3564263-msb201265-s14.xls-Sall4 Down-BC033915

Organism: Homo sapiens
Source: Enrichr library Rummagene signatures
Set type: gene sets mined from supplementary tables of open-access papers
Resource: https://rummagene.com/

Labelled down (90):
SATB1, UNKL, ATG4C, WIPI2, PORCN, POU5F1, TRIM8, SLC35A2, KLF5, INSIG2, POLD3, R3HDM2, RSF1, GJA1, EEF1B2, DDAH1, EXTL3, SLC6A6, ZNF106, LDB1, AP3M1, PEF1, CTBP1, PCNT, SNURF,
CLDN4, TMEM38B, HDGFL2, TEAD4, PTPN13, MRPS6, SLC25A36, ANAPC11, DAB2, CORO1C, FBXL20, IDS, MTF2, TLCD4, TLN1, VDAC1, HAPLN4, STK16, LATS2, JADE1, NOS1, HK2, RREB1, JARID2, DNMT3B,
SERINC1, POU5F1B, OVOL1, SLC44A1, MCM10, TAF1C, TOP1, PLAC9, AMOTL2, KDELR2, PCP2, TPD52, RAN, ATN1, GOLPH3L, PARP1, FUBP3, SFRP1, PPIB, CCN2, RBM14-RBM4, JAKMIP1, SDHC, CUTA, CYP20A1,
PERP, WIPI1, MRTFA, ECT2, EHD1, ARVCF, RCC2, CXADR, SNX30, NDUFA3, MSH2, RACGAP1, GPD2, RBM14, PDGFA

Study: PMC3564263
